PD232766
Homo sapiens, Probes & Drugs

Targets (13):
- CAWG_05553: cellular pActivity 5.22
- KDM1A (lysine demethylase 1A): biochemical pActivity 5.45
- KDM4E (lysine demethylase 4E): biochemical pActivity 4.45
- KMT2A (lysine methyltransferase 2A): biochemical pActivity 4.35
- L3MBTL1 (L3MBTL histone methyl-lysine binding protein 1): biochemical pActivity 4.65
- LMNA (lamin A/C): biochemical pActivity 5.55
- MAPT (microtubule associated protein tau): biochemical pActivity 4.6
- MITF (melanocyte inducing transcription factor): cellular pActivity 4.78
- NPSR1 (neuropeptide S receptor 1): biochemical pActivity 5.0
- POLB (DNA polymerase beta): biochemical pActivity 4.75
- RAD52 (RAD52 DNA repair protein): biochemical pActivity 5.66
- RECQL (RecQ like helicase): biochemical pActivity 4.75
- RORC (RAR related orphan receptor C): biochemical pActivity 4.65
